Organism: Mus musculus
Source: Gene Ontology annotations
Aspect: biological process
Evidence codes: IEA electronic annotation; ISO sequence orthology; ISS sequence or structural similarity

Genes annotated directly (2):
- Sox9 (SRY (sex determining region Y)-box 9): involved in, ISS
- Gsc (goosecoid homeobox): involved in, ISS; IEA; ISO

GO term: neural crest cell fate specification
The process in which a cell becomes capable of differentiating autonomously into a neural crest cell in an environment that is neutral with respect to the developmental pathway; upon specification, the cell fate can be reversed.
Identifier: GO:0014036
Parent terms: is a stem cell fate specification; part of neural crest cell fate commitment
